Organism: Homo sapiens
Source: DisGeNET, all sources
Class: Anatomical Abnormality

Score 0.1 to 0.3 (6):
EDA EVC GLI1 SAA1 DYNC2LI1 EVC2

Disease: Abnormal oral mucosa morphology
UMLS: C4023170
